Gene set: sperm capacitation
Species: Homo sapiens
Database: Harmonizome dataset GO Biological Process Annotations 2015
Description: A process required for sperm to reach fertilization competence. Sperm undergo an incompletely understood series of morphological and molecular maturational processes, termed capacitation, involving, among other processes, protein tyrosine phosphorylation and increased intracellular calcium. (Gene Ontology, GO_0048240)
Link: http://amigo.geneontology.org/amigo/term/GO:0048240
Set type: biological process

Genes (14):
CATSPER4, CFTR, SLC26A8, SLC26A3, PCSK4, CATSPER3, DLD, ROPN1L, CABYR, CATSPERD, BSPH1, SLC26A6, PRKACA, SEPTIN4
